syndromic X-linked intellectual disability Cabezas type
Danio rerio, Alliance of Genome Resources disease annotations

A syndromic X-linked intellectual disability characterized by intellectual deficit, muscle wasting, short stature, hypogonadism, and abnormal gait, with variable occurrence of prominent lower lip, kyphosis, joint hyperextensibility, tremor, decreased fine motor coordination and impaired speech that has material basis in mutation in the CUL4B gene on chromosome Xq24.

Identifier: DOID:0060822
Synonyms: Cabezas syndrome; Cabezas syndrome; syndromic X-linked mental retardation 15; Cabezas X-Linked Mental Retardation Syndrome; CUL4B-RELATED X-LINKED INTELLECTUAL DISABILITY; mental retardation, X-linked, syndromic 15 (Cabezas type); MRSS
Parent terms: is a syndromic X-linked intellectual disability; is a hypogonadism; is a Growth Disorders
Evidence codes: IEA electronic annotation

Associated genes (1):
- cul4b (cullin 4B): implicated via orthology, IEA based on CUL4B (Hsa)
